Organism: Homo sapiens
Source: Enrichr library ARCHS4 TFs Coexp
Set type: genes whose expression correlates most with the named gene across public RNA-seq samples
Resource: http://amp.pharm.mssm.edu/archs4

Genes (299):
ABCA11P, ABO, ABRAXAS1, AC008427.2, AC073055.2, ACTBP8, ADCK1, ADGRA3, AL590762.7, ALX4, ANHX, AP5S1, APH1B, ARHGAP28, ASH2L, ATXN10, BEND4, BMI1, BNC1, BP-2171C21.2, BPIFA2, C5orf47, CA5A, CBL, CCDC117,
CCT2, CCT4, CDC16, CDCA5, CENPA, CEP76, CERT1, CHEK1, CHIA, CITED1, CLEC18B, CLEC4GP1, CLUL1, COQ3, CPEB1, CREBL2, CRK, CSE1L, CTD-2021A8.3, CTD-2200P10.1, CTD-2545M3.6, CYP17A1, DCAF12L1, DCAF4L1, DCAF4L2,
DDX4, DDX43, DDX50, DIAPH2, DMRTC2, DPPA2, DSCC1, DUX4L17, DZIP3, EEF1A1P26, EEF1B2P5, EGFL8, EGFLAM, EIF3L, ELAVL2, EPB41L4A, ESRRB, EYA1, FAM162B, FAM227B, FAM236A, FAM9B, FARP2, FATE1, FBXL18,
FBXO45, FGF18, FGF23, FOXI3, FRG1FP, FYTTD1, GALNTL6, GATA4, GATM, GDPD4, GIP, GJD2, GMFB, GON4L, GPBP1, GPHA2, GRPEL2, GSTZ1, GTF2IP4, GYG2P1, HAUS8, HDGFL1, HELQ, HENMT1, HERC5,
HLTF, HNRNPCP2, HNRNPDL, HNRNPDP1, HORMAD1, HSF5, IL11RA, IMPA1, INHA, INSL3, INTS8, IQCK, JAM2, KASH5, KATNAL1, KCNJ3, KCNV2, KIAA1210, KIAA1958, KIT, LCA5, LNX2, LRRC1, LUZP4, LYPLA1,
MAEL, MAFF, MAGEB1, MAJIN, MAP7D2, MAP7D3, MATR3, MFF, MKRN1, MTA3, MTND2P29, NAA30, NANOS3, NEDD1, NELFA, NETO2, NIF3L1, NPM1P12, NRK, NUDT10, NUDT11, NUDT21, NUP58, NUTM1, OR3A2,
OR8G5, PCMTD2, PDPN, PHF13, PIWIL1, PIWIL2, PKD1L2, PKMP3, PLA2G12AP1, PLAAT1, PLAAT5, PLEKHB2, PLEKHG4, PNLDC1, POTEB3, PPIAP1, PPP2CB, PRND, PRPSAP1, PRRG3, PSMG2, PTPN12, PYY2, RAB39A, RAD17,
RANBP9, RASGEF1B, RASL12, RBM46, RBMXL2, REEP6, REPS1, RMND1, RNF138, RNF17, RNF2, RNF215, RNPEP, RP1-152L7.5, RP1-172N19.1, RP1-206D15.5, RP1-21O18.3, RP11-1217F2.22, RP11-126O22.1, RP11-241F15.10, RP11-324H7.1, RP11-382H24.2, RP11-392E22.5, RP11-397G17.1, RP11-423E7.1,
RP11-42D20.1, RP11-436M15.1, RP11-484L7.1, RP11-524L6.2, RP11-535M15.2, RP11-73B8.2, RP11-79D8.2, RP5-928E24.4, RPL39P34, RPS6KA6, RPSA, RPSAP66, RTRAF, SAMTOR, SCML2, SDCBPP3, SEC63, SERBP1P6, SERPINA5, SERPINF1, SETDB2, SLC25A31, SLC2A14, SLC35A5, SLC52A3,
SLC66A3, SMC1B, SMC3, SNX5, SPATS2, SPESP1, SPG7, SSX2, STK31, STK33P1, SYCE1, SYCP3, TAF5, TANGO6, TBC1D1, TBPL2, TCAM1P, TCL1B, TDRD10, TDRD9, TEAD4, TEX11, TEX14, TEX15, TFDP3,
TIA1, TMEM123, TMEM245, TMEM270, TMEM41A, TPT1P1, TPTE, TRAPPC8, TRIM24, TRIM39, TRIM6, TSN, TSPAN6, TSPY2, TSPY4, TSPY8, TTC9C, TUBA3D, UBAC2, ULK2, USP1, USP26, UTF1, VN1R87P, WEE1,
WNT6, XPO1, YES1, ZBED11, ZBTB5, ZFP2, ZFP82, ZMYM3, ZNF209P, ZNF41, ZNF469, ZNF492, ZNF518A, ZNF549, ZNF610, ZNF624, ZNF641, ZNF676, ZNF681, ZNF723, ZNF99, ZRSR2P1, ZSCAN25, ZYG11A

Gene list: DMRT1 human tf ARCHS4 coexpression
